GO term: cellular response to brain-derived neurotrophic factor stimulus
Species: Mus musculus
Database: Gene Ontology annotations
Description: A process that results in a change in state or activity of a cell (in terms of movement, secretion, enzyme production, gene expression, etc.) as a result of a brain-derived neurotrophic factor stimulus.
Identifier: GO:1990416
Synonyms: cellular response to BDNF stimulus
Parent terms: is a cellular response to nerve growth factor stimulus
Aspect: biological process
Evidence codes: IBA biological aspect of ancestor; IEA electronic annotation; IMP mutant phenotype; ISO sequence orthology

Genes annotated directly (6):
- Ntrk2 (neurotrophic tyrosine kinase, receptor, type 2): involved in, IBA
- Eef2k (eukaryotic elongation factor-2 kinase): involved in, IEA
- Tmem108 (transmembrane protein 108): involved in, IMP PMID:21849472; IMP PMID:27605705
- Eef2 (eukaryotic translation elongation factor 2): involved in, IEA
- Sh3gl2 (SH3-domain GRB2-like 2): involved in, IMP PMID:21849472
- Wasf1 (WASP family, member 1): involved in, IMP PMID:27605705

Genes annotated directly: involved in, ISO (5):
Dlg1 Gria1 Gria2 Grip1 Nfkb1
